regulation of reactive oxygen species metabolic process (GO:2000377)
Homo sapiens, miEAA, GO Annotations mature

microRNAs (1):
- hsa-miR-21-5p
